# inositol phosphate biosynthetic process

Organism: Candida albicans SC5314
Source: Gene Ontology annotations
Aspect: biological process
Evidence codes: IBA biological aspect of ancestor; IMP mutant phenotype

The chemical reactions and pathways resulting in the formation of an inositol phosphate, 1,2,3,4,5,6-cyclohexanehexol, with one or more phosphate groups attached.

Genes annotated directly (4):
- IPK2 (inositol polyphosphate multikinase): involved in, IBA
- VIP1: acts upstream of or within, IMP PMID:37913846 | involved in, IBA
- KCS1 (inositol polyphosphate kinase): acts upstream of or within, IMP PMID:37913846 | involved in, IBA
- IPK1 (inositol pentakisphosphate 2-kinase): acts upstream of or within, IMP PMID:37913846 | involved in, IBA

Identifier: GO:0032958
Synonyms: inositol phosphate anabolism; inositol phosphate biosynthesis; inositol phosphate formation; inositol phosphate synthesis
Parent terms: is a inositol phosphate metabolic process; is a polyol biosynthetic process; is a organophosphate biosynthetic process
